nuclear speck
Homo sapiens, miEAA, miRPathDB GO Cellular component mature

microRNAs (40):
hsa-let-7b-5p hsa-miR-1180-3p hsa-miR-1226-3p hsa-miR-15a-5p hsa-miR-15b-5p hsa-miR-16-5p hsa-miR-186-5p hsa-miR-18a-5p hsa-miR-193b-3p hsa-miR-195-5p hsa-miR-218-5p hsa-miR-222-3p hsa-miR-3190-3p hsa-miR-324-3p hsa-miR-331-3p hsa-miR-376a-5p hsa-miR-424-5p hsa-miR-4261 hsa-miR-4278 hsa-miR-4310 hsa-miR-4440 hsa-miR-4723-5p hsa-miR-484 hsa-miR-497-5p hsa-miR-520d-5p
hsa-miR-524-5p hsa-miR-548c-3p hsa-miR-548e-5p hsa-miR-548n hsa-miR-615-3p hsa-miR-6782-5p hsa-miR-6789-5p hsa-miR-6824-5p hsa-miR-6838-5p hsa-miR-6870-5p hsa-miR-7111-5p hsa-miR-7157-5p hsa-miR-877-3p hsa-miR-889-3p hsa-miR-92a-3p
